Disease: purine nucleoside phosphorylase deficiency
Species: Mus musculus
Database: Alliance of Genome Resources disease annotations
Description: A combined T cell and B cell immunodeficiency that is a rare autosomal recessive metabolic disorder that has material basis in mutation in the PNP gene and characterized mainly by decreased T-cell function.
Identifier: DOID:5813
Synonyms: deficiency of inosine phosphorylase; IMMUNODEFICIENCY DUE TO PURINE NUCLEOSIDE PHOSPHORYLASE DEFICIENCY; nucleoside phosphorylase deficiency; PNP deficiency; PNP-RELATED DISORDER
Parent terms: is a autosomal recessive disease; is a combined T cell and B cell immunodeficiency; is a purine-pyrimidine metabolic disorder
Evidence codes: IEA electronic annotation; TAS traceable author statement

Associated genes (2):
- Pnp (purine-nucleoside phosphorylase): implicated, TAS (Pnp<e>) PMID:2516826; TAS (Pnp<f>) PMID:2516826; TAS (Pnp<f>) PMID:9122228; 2 more | implicated via orthology, IEA based on PNP (Hsa)
- Pnp2 (purine-nucleoside phosphorylase 2): implicated via orthology, IEA based on PNP (Hsa)
